Organism: Homo sapiens
Source: Enrichr library PFOCR Pathways 2023
Set type: genes read from a pathway figure of a published paper
Resource: https://pfocr.wikipathways.org/

Genes (16):
- PLP2 (proteolipid protein 2)
- MYC (MYC proto-oncogene, bHLH transcription factor)
- PROX1 (prospero homeobox 1)
- PDK1 (pyruvate dehydrogenase kinase 1)
- RASA4 (RAS p21 protein activator 4)
- ATF1-PS
- ATF1 (activating transcription factor 1)
- TSC2 (TSC complex subunit 2)
- RASAL3 (RAS protein activator like 3)
- BAX (BCL2 associated X, apoptosis regulator)
- SPRED1 (sprouty related EVH1 domain containing 1)
- PTEN (phosphatase and tensin homolog)
- TSC1 (TSC complex subunit 1)
- VEGFC (vascular endothelial growth factor C)
- GRB2 (growth factor receptor bound protein 2)
- NF1 (neurofibromin 1)

Set: PMC7688453 F1
Study: PMC7688453
